Chandipura virus matrix protein
Homo sapiens, Enrichr library Virus-Host PPI P-HIPSTer 2020

Set type: human proteins that interact, or are predicted to interact, with a virus or viral protein
Resource: http://phipster.org/

Genes (9):
SRC, BAG3, ATM, GRB2, BRCA1, STAT1, STAT3, ELAVL1, MDM2
